Organism: Macaca mulatta
Source: Gene Ontology annotations
Aspect: molecular function
Evidence codes: IBA biological aspect of ancestor; IEA electronic annotation

Genes annotated directly (3):
- SAMD8 (sterile alpha motif domain containing 8): enables, IBA
- SGMS1: enables, IEA; IBA
- SGMS2: enables, IBA; IEA

GO term: sphingomyelin synthase activity
Catalysis of the reaction: 1,2-diacyl-sn-glycero-3-phosphocholine + ceramide = 1,2-diacyl-sn-glycerol + sphingomyelin.
Identifier: GO:0033188
Parent terms: is a phosphotransferase activity, for other substituted phosphate groups
